Organism: Mus musculus
Source: CellMarker 2.0
Tissue: Heart muscle
Condition: normal

Marker genes (3):
- Caveolin 1: experiment (PMID 34335976)
- Mylk3 (myosin light chain kinase 3): experiment (PMID 34335976)
- Snta1 (syntrophin, acidic 1): experiment (PMID 34335976)

Cell type: Sarcolemma cell, Heart muscle
Papers: Ablation of lncRNA Miat attenuates pathological hypertrophy and heart failure. Theranostics 2021 (PMID 34335976)
